Organism: Homo sapiens
Source: Harmonizome dataset GeneRIF Biological Term Annotations
Set type: biological term
Association: gene-biological term associations from literature-supported statements describing functions of genes
Measurement: association by literature curation

Genes (248):
RECK, PYY, FAS, CD86, SLC2A3, LMX1A, CTNNB1, CCL27, ITGB3, ACE, EGR1, BIRC5, CCL17, BACE1, S100B, CDKN1B, MTHFR, SSTR1, CASP3, BMP4, TPMT, AR, ARHGAP45, MIR212, FOXP3,
CD44, EPHA1, HK2, SLC2A4, OXTR, TPH2, RAD50, PTPRA, MAPK9, NFKB1, INHBC, D6S207E, CTTN, EPHA5, SOX10, CCL22, FSCN1, PTPRC, PTEN, HTN3, NGFR, LPO, PSMD10, HAMP, TLR3,
CAPN2, GCH1, LYN, CHRNA3, BCL2, CLDN1, WAS, GH1, CXCR3, LRRC70, CD79A, MAD2L1, EXO1, IDO1, PCNA, JAK2, CXCR2, COMT, SLC6A4, AQP7, SSTR2, MMP8, EIF4EBP1, TLR4, VKORC1,
EPHA7, GFAP, IGF1, FGF7, NANOG, OR10G4, EZH2, FOLR1, HTR1B, PIN1, RASSF1, PARK7, SLC2A1, FTO, SCN8A, IL6R, CST3, MMP9, CD247, PPM1A, TWIST1, AGTR1, CXCL8, SLC6A2, FGF2,
IL6, CDKN2A, MAOB, DMP1, EBAG9, MTNR1B, CSF3R, TLR2, CDH1, SMAD6, CD24, EGFR, KIT, ANO7, NME1, MAP1LC3B, NRDC, MAPK3, KCNJ2, APOE, TCF7L1, CD4, DHCR24, IL16, NOS3,
BDNF, IGF1R, CAPN1, TNNI3, CHRNA5, CD59, ADRB2, NAT2, ALOX12B, MUC1, IFNG, TERF2, SSTR3, RFFL, INS, ADAM10, VEGFA, HIF1A, BSG, DPP4, IL17A, FNDC5, CD46, BMP6, LGR5,
NIPAL4, GATA3, PPARGC1A, MUC5B, MTHFD1, TIE1, KCNS1, ALPP, RAD52, MAPK14, ITGB1, SPP1, CRHR1, KDR, CD274, ENO2, MCM2, PTHLH, GSTM1, ERBB3, MKI67, MMP2, PTGS2, HSPA5, MAPK8,
MAPT, IFNAR1, OR7D4, SERPINA12, MTR, ABCB1, CCND1, CAV1, EEF2, ZAP70, PSCA, LGALS1, ACP1, HSP90B1, OPRM1, GATA1, PDCD5, HMOX1, DIO2, USP20, TIMP2, SMAD2, LEP, TF, LAMP2,
MAPK1, TCF7L2, LGALS3, TAS1R1, KLK3, TP53, CNR1, SLC30A4, ITGA3, C4B, VTCN1, HNF1B, IFNAR2, TAS2R38, RAB4A, ERBB2, ADD1, PDGFB, IL2RA, IGF2, ENAH, CD55, EFEMP1, SOD2, AGRP,
IL27, RETN, TGFB1, CCL5, ALOXE3, OAZ1, LAMP1, MAL, IL10, GNL3, ADIPOQ, MMP15, ACKR1, UGT1A1, GRM5, NAB2, COL17A1, CD52, TSPO, WT1, VEGFD, USP33, CSPG4

Gene list: intensity
